L-glutamate dehydrogenase [NAD(P)+] activity
Xenopus tropicalis, Gene Ontology annotations

Catalysis of the reaction: L-glutamate + NAD(P)+ + H2O = 2-oxoglutarate + NH4+ + NAD(P)H + H+.

Identifier: GO:0004353
Synonyms: L-glutamate:NAD(P)+ oxidoreductase (deaminating)
Parent terms: is a amino-acid dehydrogenase [NAD(P)+] activity
Child terms with annotated genes: L-glutamate dehydrogenase (NAD+) activity (1)
Aspect: molecular function
Evidence codes: IEA electronic annotation

Genes annotated directly (1):
- glud1 (glutamate dehydrogenase 1): enables, IEA
